Organism: Caenorhabditis elegans
Source: WormEnrichr library GO Cellular Component GeneRIF
Set type: genes linked to the term through PubMed papers that mention both

Genes (74):
- aex-3 (MAP kinase-activating death domain protein)
- aff-1 (Cell fusion protein aff-1)
- arr-1 (Beta-arrestin arr-1)
- atg-9 (Autophagy-related protein 9)
- cam-1 (Tyrosine-protein kinase receptor cam-1)
- cebp-1 (CCAAT/enhancer-binding protein homolog 1)
- ced-7 (ABC transporter ced-7;ABC transporter domain-containing protein)
- chin-1 (Chimerin 2)
- cho-1 (High-affinity choline transporter 1)
- chst-1 (Carbohydrate sulfotransferase chst-1)
- cla-1 (Protein clarinet)
- clr-1 (Receptor-type tyrosine-protein phosphatase;protein-tyrosine-phosphatase)
- ctbp-1 (C-terminal-binding protein 1)
- daf-16 (Forkhead box protein O)
- daf-28 (uncharacterized protein)
- daf-7 (Dauer larva development regulatory growth factor daf-7)
- ddr-2 (Discoidin domain-containing receptor tyrosine kinase B)
- dlk-1 (Mitogen-activated protein kinase kinase kinase dlk-1)
- dma-1 (LRRCT domain-containing protein)
- eel-1 (HECT-type E3 ubiquitin transferase)
- eff-1 (Protein kinase domain-containing protein)
- enu-3.1 (ENhancer of Uncoordination)
- ets-4 (Transcription factor ets-4)
- fntb-1 (Protein farnesyltransferase subunit beta)
- fust-1 (RNA-binding protein FUS)
- hif-1 (Hypoxia-inducible factor 1;PAS domain-containing protein)
- hsp-1 (Heat shock protein hsp-1)
- jmjd-1.2 (JmjC domain-containing protein;Lysine-specific demethylase 7 homolog)
- jnk-1 (Stress-activated protein kinase jnk-1)
- kpc-1 (Furin-like protease kpc-1)
- let-7 (ncRNA)
- lgc-46 (putative ligand-gated ion channel 46)
- lin-14 (Protein lin-14)
- lin-17 (Frizzled-4)
- lin-2 (Protein lin-2)
- lin-4 (ncRNA)
- lon-2 (LONg)
- lrk-1 (Leucine-rich repeat serine/threonine-protein kinase 1)
- max-1 (PH domain-containing protein)
- mei-1 (Meiotic spindle formation protein mei-1)
- mig-1 (Frizzled-4)
- mig-15 (Serine/threonine-protein kinase mig-15)
- nape-1 (N-acyl-phosphatidylethanolamine-hydrolyzing phospholipase D 1)
- ncx-9 (Mitochondrial sodium/calcium exchanger protein)
- nfm-1 (FERM domain-containing protein)
- nid-1 (Nidogen)
- npr-19 (G-protein coupled receptors family 1 profile domain-containing protein)
- npr-32 (G-protein coupled receptors family 1 profile domain-containing protein)
- nrf-5 (Nose resistant to fluoxetine protein 5)
- nrx-1 (Neurexin-3-beta)
- nurf-1 (Bromo domain-containing protein;Bromodomain-containing protein;DDT domain-containing protein;Nucleosome-remodeling factor subunit NURF301;Nucleosome-remodeling factor subunit NURF301-like)
- par-1 (Serine/threonine-protein kinase par-1)
- ptl-1 (Microtubule-associated protein)
- rab-3 (Ras-related protein Rab-3)
- rbr-2 (Lysine-specific demethylase rbr-2)
- rpm-1 (E3 ubiquitin-protein ligase rpm-1)
- sax-3 (Protein sax-3)
- sdn-1 (Syndecan;putative syndecan)
- shc-1 (SHC-transforming protein homolog 1)
- ssup-72 (RNA polymerase II subunit A C-terminal domain phosphatase ssup-72)
- svh-2 (Tyrosine-protein kinase receptor svh-2)
- ttr-33 (Transthyretin-like protein 33)
- unc-104 (Kinesin-like protein unc-104)
- unc-129 (BMP-like protein unc-129)
- unc-130 (Forkhead box protein unc-130)
- unc-23 (BAG domain-containing protein)
- unc-33 (Amidohydrolase-related domain-containing protein;Protein unc-33)
- unc-44 (AO66 ankyrin;Ankyrin-2;Trans-sialidase;UNC-44;ZU5 domain-containing protein)
- unc-52 (Basement membrane proteoglycan;Basement membrane-specific heparan sulfate proteoglycan core protein;Ig-like domain-containing protein)
- unc-6 (Netrin unc-6)
- unc-70 (Spectrin beta chain)
- vab-8 (Kinesin-like protein vab-8)
- vang-1 (Vang-like protein)
- wsp-1 (CRIB domain-containing protein)

Set: axon (GO:0030424)
